Set: Cell Chemotaxis (GO:0060326)
Species: Homo sapiens
Database: Enrichr library GO Biological Process 2026
Set type: genes annotated to a Gene Ontology biological process
Resource: http://www.geneontology.org/

Genes (88):
ABCC1, ACKR2, ACKR3, ACKR4, AGR2, AGTR1, ARHGEF16, ARRB2, AZU1, BCAR1, BIN2, CCL11, CCL14, CCL15, CCL17, CCL18, CCL20, CCL21, CCL22, CCL23, CCL24, CCL25, CCL26, CCL28, CCL3,
CCL3L1, CCN3, CCR1, CCR10, CCR2, CCR3, CCR4, CCR5, CCR6, CCR7, CCR8, CCR9, CCRL2, CORO1B, CX3CL1, CX3CR1, CXCL12, CXCR3, CXCR4, CXCR5, CXCR6, DEFB103A, DEFB109B, DEFB110, DEFB114,
DEFB130A, DEFB130B, DEFB4A, DOCK4, EGR3, ELMO2, ENG, EPHA2, EPHB1, GAB1, GNA14, HBEGF, HGF, HMGB2, HOXB9, KIT, LEF1, LPAR1, NR4A1, NRP1, PARVA, PDGFB, PDGFRB, PIP5K1A, PLCB2,
PLEKHG5, PLXNB3, PRKCD, PRKCQ, RAB13, RAC1, RAC3, RHOG, SEMA5A, VEGFA, XCL1, XCL2, XCR1
